# lamina monopolar neuron L2

Organism: Drosophila melanogaster
Source: FlyBase phenotype annotations (phenotypic class, or the anatomical structure affected)

A lamina monopolar neuron with short collaterals that project radially from the main projection in the lamina and that arborizes in medulla layer M2. In the lamina it receives strong input from photoreceptors R1-R6 (Rivera-Alba et al., 2011). It has both pre- and postsynaptic connections in medulla layer M2, with strong synaptic input coming from centrifugal neurons C2 and C3 (Takemura et al., 2013). It has a large number of presynaptic connections to lamina monopolar neuron L5, columnar neuron T1, and transmedullary neurons Tm1, Tm2 and Tm4 (Takemura et al., 2013). It is a cholinergic neuron (Takemura et al., 2011) and is electrically synapsed to lamina monopolar neuron L1 (Joesch et al., 2010). There is usually one of these cells per optic column (Nern et al., 2025).

Genes whose perturbation gives this phenotype (4):
- CadN (Cadherin-N): CadN<Δ14> (adult stage, somatic clone) PMID:23352166
- Dscam2 (Down syndrome cell adhesion molecule 2): Dscam2<10B> (somatic clone) PMID:25175881; Dscam2<null-3> (somatic clone) PMID:25175881; Dscam2<10B> PMID:25175881; 1 more
- kirre (kin of irre): kirre<sps-1> PMID:38381608
- vam (vacuolar medulla): vam<KS74>

Identifier: FBbt:00003720
Synonyms: L2; monopolar laminar cell L2
Parent terms: is a lamina monopolar neuron; is a adult cholinergic neuron
